microRNA: hsa-miR-32-3p
Species: Homo sapiens
Database: DIANA-TarBase v9

Targets supported by HITS-CLIP (54):
- EIF3A (eukaryotic translation initiation factor 3 subunit A)
- CARNMT1 (carnosine N-methyltransferase 1)
- ZRANB2 (zinc finger RANBP2-type containing 2)
- PBX3 (PBX homeobox 3)
- CLTC (clathrin heavy chain)
- WDR26 (WD repeat domain 26)
- KTN1 (kinectin 1)
- LSM14A (LSM14A mRNA processing body assembly factor)
- HDIP1 (HDAC and MIER1 interacting protein 1)
- UBR4 (ubiquitin protein ligase E3 component n-recognin 4)
- PTP4A1 (protein tyrosine phosphatase 4A1)
- USP34 (ubiquitin specific peptidase 34)
- RFX3 (regulatory factor X3)
- DLG5 (discs large MAGUK scaffold protein 5)
- SOCS5 (suppressor of cytokine signaling 5)
- ABCA1 (ATP binding cassette subfamily A member 1)
- LURAP1L (leucine rich adaptor protein 1 like)
- PPP1R9A (protein phosphatase 1 regulatory subunit 9A)
- FAM8A1 (family with sequence similarity 8 member A1)
- CHD1 (chromodomain helicase DNA binding protein 1)
- GMPR2 (guanosine monophosphate reductase 2)
- PTPRK (protein tyrosine phosphatase receptor type K)
- PIAS1 (protein inhibitor of activated STAT 1)
- EHF (ETS homologous factor)
- EIF3J (eukaryotic translation initiation factor 3 subunit J)
- PHLDB2 (pleckstrin homology like domain family B member 2)
- KIF23 (kinesin family member 23)
- GABPB1 (GA binding protein transcription factor subunit beta 1)
- C5orf24 (chromosome 5 open reading frame 24)
- SPOPL (speckle type BTB/POZ protein like)
- IARS1 (isoleucyl-tRNA synthetase 1)
- CDC42BPB (CDC42 binding protein kinase beta)
- PPP1R12A (protein phosphatase 1 regulatory subunit 12A)
- EIF5A2 (eukaryotic translation initiation factor 5A2)
- LRP6 (LDL receptor related protein 6)
- ZEB2 (zinc finger E-box binding homeobox 2)
- MACF1 (microtubule actin crosslinking factor 1)
- DAAM1 (dishevelled associated activator of morphogenesis 1)
- KIAA0232 (KIAA0232)
- HECTD2 (HECT domain E3 ubiquitin protein ligase 2)
- MAP4K3 (mitogen-activated protein kinase kinase kinase kinase 3)
- TENM3 (teneurin transmembrane protein 3)
- ANP32B (acidic nuclear phosphoprotein 32 family member B)
- E2F3 (E2F transcription factor 3)
- RIF1 (replication timing regulatory factor 1)
- MYBL1 (MYB proto-oncogene like 1)
- ADRB2 (adrenoceptor beta 2)
- CBX1 (chromobox 1)
- TNPO1 (transportin 1)
- DEK (DEK proto-oncogene)
- LYN (LYN proto-oncogene, Src family tyrosine kinase)
- EPS15 (epidermal growth factor receptor pathway substrate 15)
- TMEM59 (transmembrane protein 59)
- RICTOR (RPTOR independent companion of MTOR complex 2)

Targets supported by HITS-CLIP, PAR-CLIP (2):
- LOC128125822 (uncharacterized LOC128125822)
- SERINC1 (serine incorporator 1)

Targets supported by PAR-CLIP (48):
- PSMD5 (proteasome 26S subunit, non-ATPase 5)
- QSER1 (glutamine and serine rich 1)
- ZFHX3 (zinc finger homeobox 3)
- RAB11FIP1 (RAB11 family interacting protein 1)
- ANKLE2 (ankyrin repeat and LEM domain containing 2)
- CCNL1 (cyclin L1)
- MIB1 (MIB E3 ubiquitin protein ligase 1)
- MTF2 (metal response element binding transcription factor 2)
- SESN3 (sestrin 3)
- FLNA (filamin A)
- PRDM2 (PR/SET domain 2)
- FAM76B (family with sequence similarity 76 member B)
- WDR45B (WD repeat domain 45B)
- G3BP2 (G3BP stress granule assembly factor 2)
- GOLGA4 (golgin A4)
- RSPRY1 (ring finger and SPRY domain containing 1)
- KDM3A (lysine demethylase 3A)
- STAM2 (signal transducing adaptor molecule 2)
- ZNF644 (zinc finger protein 644)
- MIP (major intrinsic protein of lens fiber)
- WLS (Wnt ligand secretion mediator)
- COX7A2L (cytochrome c oxidase subunit 7A2 like)
- SLC7A11 (solute carrier family 7 member 11)
- LCP1 (lymphocyte cytosolic protein 1)
- FADS2 (fatty acid desaturase 2)
- RGMB (repulsive guidance molecule BMP co-receptor b)
- ATXN1L (ataxin 1 like)
- FAT1 (FAT atypical cadherin 1)
- VPS29 (VPS29 retromer complex component)
- PATJ (PATJ crumbs cell polarity complex component)
- PATL1 (PAT1 homolog 1, processing body mRNA decay factor)
- HBP1 (HMG-box transcription factor 1)
- THBS1 (thrombospondin 1)
- DROSHA (drosha ribonuclease III)
- DHX15 (DEAH-box helicase 15)
- EPM2AIP1 (EPM2A interacting protein 1)
- CHAMP1 (chromosome alignment maintaining phosphoprotein 1)
- TNRC6A (trinucleotide repeat containing adaptor 6A)
- SBNO1 (strawberry notch homolog 1)
- SLC38A2 (solute carrier family 38 member 2)
- GOLM1 (golgi membrane protein 1)
- MAP1B (microtubule associated protein 1B)
- FEM1C (fem-1 homolog C)
- AKAP1 (A-kinase anchoring protein 1)
- HECTD1 (HECT domain E3 ubiquitin protein ligase 1)
- TTK (TTK protein kinase)
- SLC16A1 (solute carrier family 16 member 1)
- DCUN1D1 (defective in cullin neddylation 1 domain containing 1)

Targets supported by qCLASH (7):
ANKRD33B, FZD6, GTF2A1, LIMS1, MT-ND4, MT-ND5, SNX27
